Organism: Homo sapiens
Source: Human Phenotype Ontology gene annotations

Genes with this phenotype in their diseases (16):
- ERBB3 (erb-b2 receptor tyrosine kinase 3): Hirschsprung disease (ORPHA:388, occasional)
- ECE1 (endothelin converting enzyme 1): Hirschsprung disease (ORPHA:388, occasional)
- COL3A1 (collagen type III alpha 1 chain): Vascular Ehlers-Danlos syndrome (ORPHA:286, frequent)
- GDNF (glial cell derived neurotrophic factor): Hirschsprung disease (ORPHA:388, occasional)
- SEMA3D (semaphorin 3D): Hirschsprung disease (ORPHA:388, occasional)
- RET (ret proto-oncogene): Hirschsprung disease (ORPHA:388, occasional)
- EDNRB (endothelin receptor type B): Hirschsprung disease (ORPHA:388, occasional)
- SEMA3C (semaphorin 3C): Hirschsprung disease (ORPHA:388, occasional)
- ATP7A (ATPase copper transporting alpha): Hirschsprung disease (ORPHA:388, occasional)
- SMO (smoothened, frizzled class receptor): Hirschsprung disease (ORPHA:388, occasional)
- ABCD1 (ATP binding cassette subfamily D member 1): Hirschsprung disease (ORPHA:388, occasional)
- SREBF1 (sterol regulatory element binding transcription factor 1): Hirschsprung disease (ORPHA:388, occasional)
- EDN3 (endothelin 3): Hirschsprung disease (ORPHA:388, occasional)
- GATA6 (GATA binding protein 6): heart defects, congenital, and other congenital anomalies (OMIM:600001, 1/15)
- NRTN (neurturin): Hirschsprung disease (ORPHA:388, occasional)
- ERBB2 (erb-b2 receptor tyrosine kinase 2): Hirschsprung disease (ORPHA:388, occasional)

Phenotype: Colon perforation
A hole (perforation) in the wall of the colon.
Identifier: HP:0031369
Synonyms: Perforation of the colon
Parent terms: is a Intestinal perforation
